Organism: Macaca mulatta
Source: Gene Ontology annotations
Aspect: molecular function
Evidence codes: IBA biological aspect of ancestor; IEA electronic annotation

Genes annotated directly (2):
- FBL (fibrillarin): enables, IBA; IEA
- FBLL1 (fibrillarin like 1): enables, IBA

GO term: histone H2AQ104 methyltransferase activity
Catalysis of the reaction: L-glutamine(104)-[histone H2A] + S-adenosyl-L-methionine = N(5)-methyl-L-glutamine(104)-[histone H2A] + S-adenosyl-L-homocysteine + H+. Note that this corresponds to Q105 in yeast.
Identifier: GO:1990259
Synonyms: histone glutamine methylase activity; histone glutamine methyltransferase activity; histone-glutamine methyltransferase activity; histone-glutamine N-methyltransferase activity
Parent terms: is a protein-glutamine N-methyltransferase activity; is a histone H2A methyltransferase activity
